Organism: Mus musculus
Source: MSigDB 2026.2.Mm, GO biological process

Members (26):
- Cda (cytidine deaminase)
- Cdadc1 (cytidine and dCMP deaminase domain containing 1)
- Cmpk1 (cytidine/uridine monophosphate kinase 1)
- Cmpk2 (cytidine/uridine monophosphate kinase 2)
- Dctd (dCMP deaminase)
- Dctpp1 (dCTP pyrophosphatase 1)
- Dpyd (dihydropyrimidine dehydrogenase)
- Dpys (dihydropyrimidinase)
- Dtymk (deoxythymidylate kinase)
- Dut (deoxyuridine triphosphatase)
- Nme1 (NME/NM23 nucleoside diphosphate kinase 1)
- Nme2 (NME/NM23 nucleoside diphosphate kinase 2)
- Nme3 (NME/NM23 nucleoside diphosphate kinase 3)
- Nt5c (5',3'-nucleotidase, cytosolic)
- Nt5c3 (5'-nucleotidase, cytosolic III)
- Nt5m (5',3'-nucleotidase, mitochondrial)
- Rrm1 (ribonucleotide reductase M1)
- Rrm2 (ribonucleotide reductase M2)
- Shmt1 (serine hydroxymethyltransferase 1 (soluble))
- Tbpl1 (TATA box binding protein-like 1)
- Tk1 (thymidine kinase 1)
- Tymp (thymidine phosphorylase)
- Tyms (thymidylate synthase)
- Upb1 (ureidopropionase, beta)
- Upp1 (uridine phosphorylase 1)
- Upp2 (uridine phosphorylase 2)

Set: GOBP_PYRIMIDINE_DEOXYRIBONUCLEOTIDE_METABOLIC_PROCESS
pyrimidine deoxyribonucleotide metabolic process
Exact source: GO:0009219
